Organism: Arabidopsis thaliana
Source: Gene Ontology annotations
Aspect: cellular component
Evidence codes: IBA biological aspect of ancestor; IEA electronic annotation

Genes annotated directly (4):
- AT4G20330: part of, IEA; IBA
- AT4G20340: part of, IBA
- AT4G20810: part of, IBA
- AT4G21010: part of, IEA; IBA

GO term: transcription factor TFIIE complex
A transcription factor which in humans consists of a complex of two alpha and two beta chains. Recruits TFIIH to the initiation complex and helps activate both RNA polymerase II and TFIIH.
Identifier: GO:0005673
Parent terms: is a RNA polymerase II transcription regulator complex; part of RNA polymerase II, holoenzyme
